Organism: Drosophila melanogaster
Source: Gene Ontology annotations
Aspect: biological process
Evidence codes: IPI physical interaction

Genes annotated directly (1):
- Snoo (Sno oncogene): involved in, IPI with Mad (part of negative regulation of BMP signaling pathway; part of positive regulation of activin receptor signaling pathway) PMID:16951053

Further genes annotated to more specific terms (7):
- babo (baboon)
- Dad (Daughters against dpp)
- dpp (decapentaplegic)
- myo (myoglianin)
- put (punt)
- tkv (thickveins)
- wit (wishful thinking)

GO term: regulation of SMAD protein signal transduction
Any process that modulates the rate, frequency or extent of SMAD protein signal transduction.
Identifier: GO:0060390
Parent terms: is a regulation of intracellular signal transduction
Regulates: regulates SMAD protein signal transduction
Child terms with annotated genes: positive regulation of SMAD protein signal transduction (6); negative regulation of SMAD protein signal transduction (1)
